Organism: Drosophila melanogaster
Source: FlyEnrichr library GO Biological Process GeneRIF
Set type: genes linked to the term through PubMed papers that mention both

Genes (9):
- 192347
- Wnk (Wnk kinase)
- Zip89B (Zinc/iron regulated transporter-related protein 89B)
- fray (frayed)
- Ncc69 (sodium chloride cotransporter 69)
- foi (fear-of-intimacy)
- Piezo (piezo)
- Mvl (Malvolio)
- mir-bft (bereft)

Gene list: metal ion homeostasis (GO:0055065)
